Liddle Syndrome 1
Homo sapiens, Rat Genome Database disease ontology annotations

An autosomal dominant disorder characterized by early-onset salt-sensitive hypertension, hypokalemia, metabolic alkalosis, and suppression of plasma renin activity and aldosterone secretion.

Identifier: DOID:9005031
Synonyms: LIDLS1; PSEUDOHYPERALDOSTERONISM; PSEUDOPRIMARY HYPERALDOSTERONISM
Parent terms: is a Liddle syndrome
Evidence codes: IAGP association of genotype and phenotype

Genes annotated directly (1):
- SCNN1B (sodium channel epithelial 1 subunit beta): IAGP from ClinVar; IAGP from OMIM; IAGP from ClinVar PMID:12714866; 7 more
